Organism: Homo sapiens
Source: CellMarker 2.0
Tissue: Intestine
Condition: normal

Marker genes (7):
- CCDC88B (coiled-coil and HOOK domain protein 88B): experiment (PMID 30670762)
- NLRP12 (NLR family pyrin domain containing 12): experiment (PMID 30670762)
- LRRC2 (leucine rich repeat containing 2): experiment (PMID 30670762)
- C1QC (complement C1q C chain): experiment (PMID 32603654)
- HLA-DR: experiment (PMID 34566985)
- S100A9 (S100 calcium binding protein A9): experiment (PMID 32603654)
- CD4 (CD4 molecule): experiment (PMID 32603654)

Cell type: Myeloid cell, Intestine
Cell Ontology: CL:0000763
Papers: Two distinct colonic CD14 + subsets characterized by single-cell RNA profiling in Crohn's disease. Mucosal immunology 2019 (PMID 30670762) | Molecular Pathways of Colon Inflammation Induced by Cancer Immunotherapy. Cell 2020 (PMID 32603654) | Optimal Isolation Protocols for Examining and Interrogating Mononuclear Phagocytes From Human Intestinal Tissue. Frontiers in immunology 2021 (PMID 34566985)
